sensitive to stress during vegetative growth
Schizosaccharomyces pombe, PomBase single-locus phenotype annotations

A phenotype observed in the vegetative growth phase of the life cycle in which cells show increased sensitivity to a stress. Typically, a cell population is deemed sensitive to a stress if cells in the population stop growing (and may die) when exposed to the stress at an intensity that allows a population of wild type cells to grow and divide.

Identifier: FYPO:0000304
Synonyms: decreased growth during cellular response to stress during vegetative growth; decreased vegetative cell population growth during cellular response to stress during vegetative growth; hypersensitive to stress during vegetative growth
Parent terms: is a vegetative cell population growth phenotype; is a sensitive to stress
Child terms with annotated genes: sensitive to DNA damage (6); sensitive to ionizing radiation during vegetative growth (210); sensitive to UV during vegetative growth (222); sensitive to osmotic stress (124); sensitive to acidity (3); sensitive to alkalinity (2); sensitive to oxidative stress (793); sensitive to calcium ion starvation (3); sensitive to zinc starvation (2); sensitive to high pH (24); sensitive to low pH (5); sensitive to iron ion starvation (9); sensitive to hydrostatic pressure (1); sensitive to inositol starvation (1); sensitive to phosphate starvation (4); sensitive to potassium ion starvation (1); sensitive to X-rays and rapamycin during vegetative growth. (276)
Further genes annotated only to more specific terms: 1141

Genes whose perturbation gives this phenotype (1):
- rlc1 (myosin II regulatory light chain Rlc1): rlc1delta (deletion, cell growth assay) PMID:15504913
